# resistance to chemicals: decreased (arsenite(3-))

Organism: Saccharomyces cerevisiae S288C
Source: Saccharomyces Genome Database phenotype annotations

Genes whose perturbation gives this phenotype (302):
- AAC3: null, systematic mutation set PMID:19631266
- ADA2 (chromatin-binding transcription regulator ADA2): null, systematic mutation set PMID:19631266; null, homozygous diploid, systematic mutation set PMID:26688044
- ADE1: null, systematic mutation set PMID:19631266
- ADE6: null, systematic mutation set PMID:19631266
- ADH4: null, systematic mutation set PMID:19631266
- AIM44: null, systematic mutation set PMID:19631266
- APE3: null, systematic mutation set PMID:19631266
- API2: null, homozygous diploid, systematic mutation set PMID:26688044
- APL2: null, systematic mutation set PMID:19631266
- ARD1: null, systematic mutation set PMID:19631266
- ARL1: null, homozygous diploid, systematic mutation set PMID:26688044
- ARR1: null, homozygous diploid, systematic mutation set PMID:26688044
- ARR3: null, classical genetics PMID:20655873; reduction of function, classical genetics, S74A, S113A, N117A, W118A, T346A, and N351A mutations confer similar phenotype PMID:26123064; reduction of function, classical genetics, W158A, R230A, F266A, Y290A, S349A, N351A, F352A, E353A, and E380A mutations confer similar phenotype PMID:26123064; 13 more
- ASC1: null, systematic mutation set PMID:19631266
- ATP18: null, systematic mutation set PMID:19631266
- BAS1: null, systematic mutation set PMID:19631266
- BEM1: null, systematic mutation set PMID:19631266
- BEM2: null, systematic mutation set PMID:19631266
- BMH2: null, systematic mutation set PMID:19631266
- BRE5: null, systematic mutation set PMID:19631266
- BRO1: null, systematic mutation set PMID:19631266
- BSC1: null, homozygous diploid, systematic mutation set PMID:26688044
- BST1: null, systematic mutation set PMID:19631266
- BUD25: null, systematic mutation set PMID:19631266
- BUL1: null, homozygous diploid, systematic mutation set PMID:26688044
- CBS1: null, homozygous diploid, systematic mutation set PMID:26688044
- CCT5: conditional, classical genetics, permissive temperature (30°C) | sodium arsenite (0.5mM), As(III) sensitive PMID:37191881
- CIK1: null, systematic mutation set PMID:19631266
- CIN2: null, homozygous diploid, systematic mutation set PMID:26688044
- CKB2: null, systematic mutation set PMID:19631266
- CLA4: null, systematic mutation set PMID:19631266
- CLB3: null, systematic mutation set PMID:19631266
- CMP2: null, systematic mutation set PMID:19631266
- CNB1: null, systematic mutation set PMID:19631266
- COQ10: null, systematic mutation set PMID:19631266
- CPS1: null, systematic mutation set PMID:19631266
- CSE2: null, systematic mutation set PMID:19631266
- CSF1: null, homozygous diploid, systematic mutation set PMID:26688044
- CSR2: null, systematic mutation set PMID:19631266
- CUZ1: null, classical genetics PMID:24297164
- CYS3 (cystathionine gamma-lyase CYS3): null, systematic mutation set PMID:19631266; null, homozygous diploid, systematic mutation set PMID:26688044
- DBF2: null, systematic mutation set PMID:19631266
- DEG1: null, systematic mutation set PMID:19631266; null, homozygous diploid, systematic mutation set PMID:26688044
- DOA1: null, systematic mutation set PMID:19631266
- DOA4: null, systematic mutation set PMID:19631266
- DOC1: null, systematic mutation set PMID:19631266
- DPB3: null, systematic mutation set PMID:19631266
- DPH2: null, systematic mutation set PMID:19631266
- DUG2: null, systematic mutation set PMID:19631266
- DUN1: null, systematic mutation set PMID:19631266
- EAF1: null, systematic mutation set PMID:19631266
- EDE1: null, systematic mutation set PMID:19631266
- ELF1 (Elf1p): null, systematic mutation set PMID:19631266
- ELO2: null, systematic mutation set PMID:19631266
- ELO3 (fatty acid elongase ELO3): null, homozygous diploid, systematic mutation set PMID:26688044
- ERG4: null, systematic mutation set PMID:19631266; null, homozygous diploid, systematic mutation set PMID:26688044
- ERV46: null, systematic mutation set PMID:19631266
- ESC1: null, systematic mutation set PMID:19631266
- FET5 (ferroxidase FET5): null, homozygous diploid, systematic mutation set PMID:26688044
- FIT2 (Fit2p): null, homozygous diploid, systematic mutation set PMID:26688044
- FIT3 (Fit3p): null, homozygous diploid, systematic mutation set PMID:26688044
- FUM1: null, systematic mutation set PMID:19631266
- FYV7: null, systematic mutation set PMID:19631266
- GAL11: null, systematic mutation set PMID:19631266
- GCN5: null, systematic mutation set PMID:19631266
- GGA1: null, systematic mutation set PMID:19631266
- GIM4: null, systematic mutation set PMID:19631266
- GPB1: null, systematic mutation set PMID:19631266
- GPM2: null, homozygous diploid, systematic mutation set PMID:26688044
- GRR1: null, systematic mutation set PMID:19631266
- GRX5 (monothiol glutaredoxin GRX5): null, systematic mutation set PMID:19631266
- GTR1: null, systematic mutation set PMID:19631266
- GUP1: null, systematic mutation set PMID:19631266
- HBT1: null, systematic mutation set PMID:19631266
- HDA1: null, systematic mutation set PMID:19631266
- HDA3: null, systematic mutation set PMID:19631266
- HFI1: null, systematic mutation set PMID:19631266
- HNT3: null, systematic mutation set PMID:19631266; null, homozygous diploid, systematic mutation set PMID:26688044
- HOC1: null, systematic mutation set PMID:19631266
- HOG1: null, systematic mutation set PMID:19631266; null, homozygous diploid, systematic mutation set PMID:26688044
- HSL7 (protein arginine N-methyltransferase): null, systematic mutation set PMID:19631266
- HTZ1: null, systematic mutation set PMID:19631266
- IDP1: null, homozygous diploid, systematic mutation set PMID:26688044
- IES2: null, systematic mutation set PMID:19631266
- IRA2: null, systematic mutation set PMID:19631266; null, homozygous diploid, systematic mutation set PMID:26688044
- JNM1: null, homozygous diploid, systematic mutation set PMID:26688044
- KAP123: null, systematic mutation set PMID:19631266
- KAR9: null, homozygous diploid, systematic mutation set PMID:26688044
- KCS1: null, systematic mutation set PMID:19631266
- KEX1: null, systematic mutation set PMID:19631266
- KSP1: null, systematic mutation set PMID:19631266
- LAS21: null, systematic mutation set PMID:19631266; null, homozygous diploid, systematic mutation set PMID:26688044
- LDB17: null, systematic mutation set PMID:19631266
- LDB19: null, systematic mutation set PMID:19631266
- LEO1: null, systematic mutation set PMID:19631266
- LHP1: null, homozygous diploid, systematic mutation set PMID:26688044
- LPX1: null, systematic mutation set PMID:19631266
- LST4: null, homozygous diploid, systematic mutation set PMID:26688044
- LST7: null, homozygous diploid, systematic mutation set PMID:26688044
- LTE1: null, homozygous diploid, systematic mutation set PMID:26688044
- LTV1: null, systematic mutation set PMID:19631266
- MAK3: null, systematic mutation set PMID:19631266
- MAK31: null, systematic mutation set PMID:19631266
- MAL31 (maltose permease): null, systematic mutation set PMID:19631266; null, homozygous diploid, systematic mutation set PMID:26688044
- MCK1: null, systematic mutation set PMID:19631266
- MDV1: null, systematic mutation set PMID:19631266
- MED1: null, homozygous diploid, systematic mutation set PMID:26688044
- MEF2: null, systematic mutation set PMID:19631266
- MEH1 (Meh1p): null, systematic mutation set PMID:19631266
- MNE1: null, homozygous diploid, systematic mutation set PMID:26688044
- MRM1: null, systematic mutation set PMID:19631266
- MRM2: null, systematic mutation set PMID:19631266
- MRP21: null, systematic mutation set PMID:19631266
- MRPL8: null, systematic mutation set PMID:19631266
- MRT4: null, systematic mutation set PMID:19631266
- MSN5: null, systematic mutation set PMID:19631266
- MVP1: null, systematic mutation set PMID:19631266
- MXR2: null, systematic mutation set PMID:19631266
- NAB6 (Nab6p): null, homozygous diploid, systematic mutation set PMID:26688044
- NBP2: null, systematic mutation set PMID:19631266
- NCL1: null, homozygous diploid, systematic mutation set PMID:26688044
- NDE1: null, systematic mutation set PMID:19631266
- NEM1: null, systematic mutation set PMID:19631266
- NGG1: null, homozygous diploid, systematic mutation set PMID:26688044
- NIP100: null, systematic mutation set PMID:19631266
- NPP1 (nucleotide diphosphatase/phosphodiesterase NPP1): null, systematic mutation set PMID:19631266
- NPR2: null, systematic mutation set PMID:19631266
- NST1: null, systematic mutation set PMID:19631266
- NTH1: null, systematic mutation set PMID:19631266
- NUP2: null, systematic mutation set PMID:19631266
- OCT1: null, systematic mutation set PMID:19631266
- OPI3 (bifunctional phosphatidyl-N-methylethanolamine N-methyltransferase/phosphatidyl-N-dimethylethanolamine N-methyltransferase): null, systematic mutation set PMID:19631266; null, homozygous diploid, systematic mutation set PMID:26688044
- OPI6: null, systematic mutation set PMID:19631266
- PAC10: null, systematic mutation set PMID:19631266; null, homozygous diploid, systematic mutation set PMID:26688044; null, classical genetics, sodium arsenite (0.5mM), As(III) sensitive PMID:37191881
- PAC2: null, systematic mutation set PMID:19631266; null, homozygous diploid, systematic mutation set PMID:26688044
- PBS2: null, systematic mutation set PMID:19631266; null, homozygous diploid, systematic mutation set PMID:26688044
- PCA1: null, systematic mutation set PMID:19631266
- PCP1: null, systematic mutation set PMID:19631266
- PDE2: null, systematic mutation set PMID:19631266; null, homozygous diploid, systematic mutation set PMID:26688044
- PEP3: null, systematic mutation set PMID:19631266
- PEX1: null, systematic mutation set PMID:19631266
- PEX19: null, systematic mutation set PMID:19631266
- PEX6: null, systematic mutation set PMID:19631266
- PFD1: null, systematic mutation set PMID:19631266; null, homozygous diploid, systematic mutation set PMID:26688044
- PHO23: null, systematic mutation set PMID:19631266
- PHO80: null, systematic mutation set PMID:19631266
- PIN4: null, systematic mutation set PMID:19631266
- PMR1: null, systematic mutation set PMID:19631266
- PMT2: null, systematic mutation set PMID:19631266
- POP2: null, systematic mutation set PMID:19631266
- PPG1: null, systematic mutation set PMID:19631266
- PPZ1: null, systematic mutation set PMID:19631266
- PRE9: null, systematic mutation set PMID:19631266
- PRO1 (glutamate 5-kinase): null, systematic mutation set PMID:19631266
- PRX1: null, systematic mutation set PMID:19631266
- PSY2: null, systematic mutation set PMID:19631266
- RAD52: null, systematic mutation set PMID:19631266
- RBK1: null, systematic mutation set PMID:19631266
- RBL2: null, systematic mutation set PMID:19631266; null, homozygous diploid, systematic mutation set PMID:26688044
- RCM1: null, systematic mutation set PMID:19631266
- RCY1: null, systematic mutation set PMID:19631266
- REG1: null, systematic mutation set PMID:19631266; null, homozygous diploid, systematic mutation set PMID:26688044
- RHB1 (putative GTPase RHB1): null, systematic mutation set PMID:19631266
- RHO4: null, systematic mutation set PMID:19631266
- RKM3 (protein-lysine N-methyltransferase): null, systematic mutation set PMID:19631266
- RNH1 (RNA-DNA hybrid ribonuclease): null, systematic mutation set PMID:19631266
- RNR4: null, systematic mutation set PMID:19631266
- RPA49: null, systematic mutation set PMID:19631266
- RPE1 (ribulose-phosphate 3-epimerase RPE1): null, systematic mutation set PMID:19631266
- RPL11B: null, systematic mutation set PMID:19631266
- RPL14A: null, systematic mutation set PMID:19631266
- RPL21B: null, systematic mutation set PMID:19631266
- RPL22A: null, systematic mutation set PMID:19631266
- RPL39: null, systematic mutation set PMID:19631266
- RPL40A: null, systematic mutation set PMID:19631266
- RPN4 (stress-regulated transcription factor RPN4): null, systematic mutation set PMID:19631266; null, classical genetics PMID:24297164; null, homozygous diploid, systematic mutation set PMID:26688044
- RPP1A: null, systematic mutation set PMID:19631266
- RPP2A: null, systematic mutation set PMID:19631266
- RPS14A: null, systematic mutation set PMID:19631266
- RPS18B (40S ribosomal protein uS13 RPS18B): null, systematic mutation set PMID:19631266
- RPS19B: null, systematic mutation set PMID:19631266
- RPS21B: null, systematic mutation set PMID:19631266
- RPS29A: null, systematic mutation set PMID:19631266
- RPS4A: null, systematic mutation set PMID:19631266
- RRT12: null, systematic mutation set PMID:19631266
- RSC1: null, homozygous diploid, systematic mutation set PMID:26688044
- RSM7: null, systematic mutation set PMID:19631266
- RSP5: conditional, classical genetics, permissive temperature (30°C) | sodium arsenite (0.5mM), As(III) sensitive PMID:37191881
- RTT101: null, systematic mutation set PMID:19631266
- RTT107: null, homozygous diploid, systematic mutation set PMID:26688044
- RVS161: null, systematic mutation set PMID:19631266
- RVS167: null, systematic mutation set PMID:19631266
- RXT3: null, homozygous diploid, systematic mutation set PMID:26688044
- SAC1: null, systematic mutation set PMID:19631266
- SAM37: null, systematic mutation set PMID:19631266
- SAS2 (histone acetyltransferase): null, classical genetics PMID:19732783
- SAS4: null, homozygous diploid, systematic mutation set PMID:26688044
- SCJ1: null, systematic mutation set PMID:19631266
- SCP160: null, systematic mutation set PMID:19631266
- SEC22: null, systematic mutation set PMID:19631266; null, homozygous diploid, systematic mutation set PMID:26688044
- SEH1: null, homozygous diploid, systematic mutation set PMID:26688044
- SET6: null, systematic mutation set PMID:19631266
- SGF29 (Sgf29p): null, systematic mutation set PMID:19631266
- SGF73: null, systematic mutation set PMID:19631266
- SHE1: null, homozygous diploid, systematic mutation set PMID:26688044
- SHE10: null, systematic mutation set PMID:19631266
- SHE9: null, systematic mutation set PMID:19631266
- SIC1: null, systematic mutation set PMID:19631266
- SIR4: null, systematic mutation set PMID:19631266
- SKG1: null, systematic mutation set PMID:19631266
- SLA1: null, systematic mutation set PMID:19631266
- SLC1: null, homozygous diploid, systematic mutation set PMID:26688044
- SLT2: null, homozygous diploid, systematic mutation set PMID:26688044
- SNF2: null, systematic mutation set PMID:19631266
- SNF7: null, systematic mutation set PMID:19631266
- SNF8: null, systematic mutation set PMID:19631266
- SNX4: null, systematic mutation set PMID:19631266
- SOD1: null, systematic mutation set PMID:19631266
- SPC72: null, systematic mutation set PMID:19631266
- SPF1: null, systematic mutation set PMID:19631266
- SPO14: null, systematic mutation set PMID:19631266
- SRN2: null, systematic mutation set PMID:19631266
- SRO9: null, systematic mutation set PMID:19631266
- SSD1: null, systematic mutation set PMID:19631266
- SSF1: null, systematic mutation set PMID:19631266
- SSK1: null, homozygous diploid, systematic mutation set PMID:26688044
- SSK2: null, systematic mutation set PMID:19631266; null, homozygous diploid, systematic mutation set PMID:26688044
- SSN3: null, systematic mutation set PMID:19631266
- STB5: null, systematic mutation set PMID:19631266
- STE50: null, systematic mutation set PMID:19631266
- STI1: null, systematic mutation set PMID:19631266
- STP1: null, homozygous diploid, systematic mutation set PMID:26688044
- STP22: null, systematic mutation set PMID:19631266
- SUB1: null, systematic mutation set PMID:19631266
- SVL3: null, systematic mutation set PMID:19631266
- SWC3: null, homozygous diploid, systematic mutation set PMID:26688044
- SWC5: null, systematic mutation set PMID:19631266
- SYH1: null, systematic mutation set PMID:19631266
- TAT1: null, homozygous diploid, systematic mutation set PMID:26688044
- TCB2: null, systematic mutation set PMID:19631266
- THP1: null, systematic mutation set PMID:19631266
- TMC1: null, classical genetics PMID:24297164
- TPS1: null, homozygous diploid, systematic mutation set PMID:26688044
- TPS2: null, homozygous diploid, systematic mutation set PMID:26688044
- TRF5: null, systematic mutation set PMID:19631266
- TRM9: null, systematic mutation set PMID:19631266
- TRP3: null, systematic mutation set PMID:19631266
- TUB3: null, systematic mutation set PMID:19631266; null, homozygous diploid, systematic mutation set PMID:26688044
- UAF30: null, systematic mutation set PMID:19631266
- UBC8: null, systematic mutation set PMID:19631266
- UBI4: null, systematic mutation set PMID:19631266
- UBP15: null, systematic mutation set PMID:19631266
- UBP2: null, systematic mutation set PMID:19631266
- UBP3: null, systematic mutation set PMID:19631266
- UBR2: null, systematic mutation set PMID:19631266
- URA5: null, systematic mutation set PMID:19631266
- URE2: null, systematic mutation set PMID:19631266; null, classical genetics PMID:20740275; null, homozygous diploid, systematic mutation set PMID:26688044
- VAC17: null, systematic mutation set PMID:19631266
- VID30: null, systematic mutation set PMID:19631266
- VMA16: null, systematic mutation set PMID:19631266
- VMA3: null, systematic mutation set PMID:19631266
- VMA4: null, systematic mutation set PMID:19631266
- VMA6: null, systematic mutation set PMID:19631266
- VPH2: null, systematic mutation set PMID:19631266
- VPS13: null, homozygous diploid, systematic mutation set PMID:26688044
- VPS16: null, systematic mutation set PMID:19631266
- VPS21: null, systematic mutation set PMID:19631266
- VPS24: null, systematic mutation set PMID:19631266
- VPS25: null, systematic mutation set PMID:19631266
- VPS27: null, systematic mutation set PMID:19631266
- VPS36: null, systematic mutation set PMID:19631266
- VPS51: null, systematic mutation set PMID:19631266
- VPS53: null, systematic mutation set PMID:19631266
- VPS71: null, homozygous diploid, systematic mutation set PMID:26688044
- VPS72: null, homozygous diploid, systematic mutation set PMID:26688044
- VPS75: null, systematic mutation set PMID:19631266
- VPS8: null, systematic mutation set PMID:19631266
- VTS1: null, systematic mutation set PMID:19631266
- YAF9: null, systematic mutation set PMID:19631266
- YAL042C-A: null, systematic mutation set PMID:19631266
- YAP1: null, homozygous diploid, systematic mutation set PMID:26688044
- YAP3: null, homozygous diploid, systematic mutation set PMID:26688044
- YBR284W: null, systematic mutation set PMID:19631266
- YCF1: null, classical genetics PMID:20655873
- YCL001W-A: null, systematic mutation set PMID:19631266
- YCR087C-A: null, systematic mutation set PMID:19631266
- YDL050C: null, homozygous diploid, systematic mutation set PMID:26688044
- YDL057W: null, homozygous diploid, systematic mutation set PMID:26688044
- YDR149C: null, homozygous diploid, systematic mutation set PMID:26688044
- YJL120W: null, homozygous diploid, systematic mutation set PMID:26688044
- YKE2: null, systematic mutation set PMID:19631266; null, homozygous diploid, systematic mutation set PMID:26688044; null, classical genetics, sodium arsenite (0.5mM), As(III) sensitive PMID:37191881
- YME1: null, systematic mutation set PMID:19631266
- YML057C-A: null, systematic mutation set PMID:19631266
- YMR052C-A: null, systematic mutation set PMID:19631266
- YNK1: null, systematic mutation set PMID:19631266
- YNR071C (aldose 1-epimerase superfamily protein): null, systematic mutation set PMID:19631266
- YOR338W: null, homozygous diploid, systematic mutation set PMID:26688044
- YPK9: null, homozygous diploid, systematic mutation set PMID:26688044
- YPL247C: null, systematic mutation set PMID:19631266
- YPR123C: null, homozygous diploid, systematic mutation set PMID:26688044
- YSA1: null, systematic mutation set PMID:19631266
- YTA7: null, systematic mutation set PMID:19631266

Parent terms: is a resistance to chemicals: decreased
